Phenotype: ventricular system
Organism: Danio rerio
Source: ZFIN single-gene phenotypes, by affected structure or process
Aspect: zebrafish anatomy
Identifier: ZFA:0001261
Parent terms: is a anatomical entity; is a anatomical system; part of central nervous system
Child terms with annotated genes: fourth ventricle (179); tectal ventricle (49); third ventricle (30); central canal (55); ventricular zone (15); forebrain ventricle (27)

Genes whose perturbation gives this phenotype (182):
- acvr1l: (aplastic) acvr1l<tm110b/tm110b> (TU) ZDB-PUB-970210-7
- afg1lb: (hydrocephalic) AB + MO1-afg1lb ZDB-PUB-140821-3
- aftphb: (hydrocephalic) AB + MO1-aftphb ZDB-PUB-140821-3
- agbl5: (edematous) AB + MO1-agbl5 ZDB-PUB-130918-12
- agtpbp1: (edematous) AB + MO1-agtpbp1 ZDB-PUB-130918-12
- ak9: (hydrocephalic) AB + MO1-ak9 ZDB-PUB-140821-3
- apex1: (morphology) WT + MO4-apex1 ZDB-PUB-190427-6
- apo: (increased size) apo<m404/m404> (AB) ZDB-PUB-970210-18; (increased size) apo<m491/m491> (AB) ZDB-PUB-970210-18
- arglu1b: (distended) WT + MO1-arglu1b + MO4-tp53 ZDB-PUB-190131-4
- arhgef11 (Rho guanine nucleotide exchange factor 11): (increased size) WT + MO1-arhgef11 ZDB-PUB-070212-15; (increased size) WT + MO2-arhgef11 ZDB-PUB-070212-15
- arhgef18b: (hydrocephalic) AB + MO1-arhgef18b ZDB-PUB-140821-3
- arhgef7b: (increased accumulation blood) arhgef7b<m292/m292> (IND) ZDB-PUB-070629-9; (hemorrhagic) arhgef7b<m292/m292> (IND) ZDB-PUB-070629-9; (hemorrhagic) arhgef7b<m292/m292> (IND) ZDB-PUB-970210-24; 1 more
- arnt2: (increased volume) arnt2<hi1715Tg/hi1715Tg> ZDB-PUB-090422-17
- atp1a1a.1: (structure, cavities) atp1a1a.1<hi3475Tg/hi3475Tg> ZDB-PUB-040708-1; (collapsed) atp1a1a.1<tu236/tu236> ZDB-PUB-970210-17; (collapsed) atp1a1a.1<to273a/to273a> ZDB-PUB-970210-17; 10 more
- atp1a3a: (dilated) mi2001Tg + MO1-atp1a3a ZDB-PUB-130222-21; (dilated) TU + MO2-atp1a3a + MO4-tp53 ZDB-PUB-130222-21; (dilated) TU + MO1-atp1a3a + MO4-tp53 ZDB-PUB-130222-21; 2 more
- atp1a3b: (dilated) mi2001Tg + MO1-atp1a3b ZDB-PUB-130222-21; (dilated) TU + MO2-atp1a3b + MO4-tp53 ZDB-PUB-130222-21; (dilated) TU + MO2-atp1a3b ZDB-PUB-130222-21; 1 more
- atp6v1b2b: (decreased size) AB + MO1-atp6v1b2 ZDB-PUB-190702-1
- bdnf: (increased size) AB + MO1-bdnf ZDB-PUB-090217-4
- beb: (collapsed) beb<m240/m240> (AB) ZDB-PUB-970210-18
- birc6-as2: (hydrocephalic) WT + MO1-birc6-as2 + MO2-birc6-as2 ZDB-PUB-120109-1; (hydrocephalic) WT + MO3-birc6-as2 ZDB-PUB-120109-1
- camk2n2a (calcium/calmodulin dependent protein kinase II inhibitor 2a): (decreased size) WT + MO1-camk2n2a + MO4-tp53 ZDB-PUB-101011-53
- cav1: (structure) WT + MO2-cav1 ZDB-PUB-061227-25
- ccdc57: (cilium curled) ccdc57<zf4094/zf4094> (AB) ZDB-PUB-230122-6; (cilium disorganized) ccdc57<zf4094/zf4094> (AB) ZDB-PUB-230122-6; (cilium sparse) ccdc57<zf4094/zf4094> (AB) ZDB-PUB-230122-6; 9 more
- ccdc88c (coiled-coil and HOOK domain protein 88C): (structure, cavities) ccdc88c<bu8/bu8> ZDB-PUB-200422-183; (structure, cavities) ccdc88c<bu9/bu9> ZDB-PUB-200422-183
- cd248b: (morphology) AB + MO1-cd248b ZDB-PUB-190828-7; (absent) AB + MO1-cd248b ZDB-PUB-190828-7
- cdh2: (composition) cdh2<tm101/tm101> ZDB-PUB-970210-17
- cdipt: (decreased size) cdipt<hi559Tg/hi559Tg> ZDB-PUB-120510-20; (decreased size) WT + MO3-cdipt ZDB-PUB-120510-20
- cemip2: (decreased volume) cemip2<sk38/sk38> ZDB-PUB-110914-2
- ces3: (hydrocephalic) AB + MO1-ces3 ZDB-PUB-140821-3
- cfap161: (hydrocephalic) AB + MO3-cfap161 ZDB-PUB-140821-3
- cfap20dc (CFAP20 domain containing): (hydrocephalic) AB + MO1-cfap20dc ZDB-PUB-140821-3
- cfdp1: (edematous) WT + MO3-cfdp1 ZDB-PUB-230812-44
- chl1a: (accumulation cerebral spinal fluid) AB + MO3-chl1a + MO4-chl1a ZDB-PUB-200910-9; (swollen) AB + MO3-chl1a + MO4-chl1a ZDB-PUB-200910-9; (accumulation cerebral spinal fluid) AB + MO3-chl1a ZDB-PUB-200910-9; 5 more
- cldn5a: (lumenized) AB + MO2-cldn5a + MO4-tp53 ZDB-PUB-100119-19; (lumenized) AB + MO2-cldn5a ZDB-PUB-100119-19
- clic6: (hydrocephalic) AB + MO1-clic6 ZDB-PUB-140821-3
- copb2: (increased volume) copb2<b1327/b1327> (AB/TU) ZDB-PUB-210828-48
- cp: (hydrocephalic) AB + MO1-cp ZDB-PUB-140821-3
- crb2a: (decreased size) crb2a<m289/m289> (AB) ZDB-PUB-970210-14; (decreased size) crb2a<m320/m320> (AB) ZDB-PUB-970210-14; (decreased size) crb2a<m298/m298> (AB) ZDB-PUB-970210-14; 1 more
- crocc2: (hydrocephalic) AB + MO1-crocc2 ZDB-PUB-140821-3
- cud: (increased size) cud<m432/m432> (AB) ZDB-PUB-970210-18; (increased size) cud<m409/m409> (AB) ZDB-PUB-970210-18
- dhd: (collapsed) dhd<m175/m175> (AB) ZDB-PUB-970210-18
- dhx15: (edematous) dhx15<idb1/idb1>; la116Tg; zf3396Tg ZDB-PUB-240414-12
- dicer1: (decreased volume) dicer1<hu715/hu715> ZDB-PUB-110701-1
- disc1: (morphology) WT + MO5-disc1 ZDB-PUB-111122-37
- dnaaf19: (morphology) dnaaf19<tn222a/tn222a> ZDB-PUB-190108-3; (motile cilium inactive) dnaaf19<tn222a/tn222a> ZDB-PUB-190108-3; (cerebrospinal fluid circulation arrested) dnaaf19<tn222a/tn222a> ZDB-PUB-190108-3
- dnah9: (swollen) AB + MO4-dnah9 ZDB-PUB-220121-11
- doc2a: (decreased size) WT + MO1-doc2a ZDB-PUB-120510-20
- egl: (increased size) egl<m691/m691> (AB) ZDB-PUB-970210-18
- end: (increased size) end<m591/m591> (AB) ZDB-PUB-970210-18
- enpp1: (calcified) enpp1<hu4581/hu4581> ZDB-PUB-140608-4
- ent: (increased size) ent<m584/m584> (AB) ZDB-PUB-970210-18
- esa: (decreased size) esa<m725/m725> (AB) ZDB-PUB-970210-14
- faa: (morphology) faa<m249/m249> (AB) ZDB-PUB-970210-18; (decreased size) faa<m83/m83> (AB) ZDB-PUB-970210-18; (decreased size) faa<m249/m249> (AB) ZDB-PUB-970210-18
- fbxo5: (structure, cavities) fbxo5<hi2648Tg/hi2648Tg> ZDB-PUB-040708-1
- fgf8a: (morphology) WT + MO3-fgf8a ZDB-PUB-120111-25
- fgfrl1a: (distended) WT + MO1-fgfrl1a ZDB-PUB-061020-7
- flb: (collapsed) flb<m224/m224> (AB) ZDB-PUB-970210-18
- fll: (decreased size) fll<m517/m517> (AB) ZDB-PUB-970210-14
- fmr1: (distended) WT + MO1-fmr1 + MO2-fmr1 ZDB-PUB-061031-11
- fn1a: (collapsed) fn1a<ta219/ta219> ZDB-PUB-970210-17; (collapsed) fn1a<tl43c/tl43c> ZDB-PUB-970210-17
- foxj1a: (motile cilium decreased amount) foxj1a<nw3/nw3> ZDB-PUB-190108-3; (cerebral spinal fluid decreased fluid flow) foxj1a<nw3/nw3> ZDB-PUB-190108-3; (cerebrospinal fluid circulation decreased process quality) foxj1a<nw3/nw3> ZDB-PUB-190108-3; 1 more
- ful: (collapsed) ful<m133/m133> (AB) ZDB-PUB-970210-17; (cerebral spinal fluid decreased fluid flow) ful<m133/m133> (AB) ZDB-PUB-970210-14; (decreased size) ful<m133/m133> (AB) ZDB-PUB-970210-14; 3 more
- gali: (increased size) gali<m492/m492> (AB) ZDB-PUB-970210-18; (increased size) gali<m510/m510> (AB) ZDB-PUB-970210-18
- gas2l3: (decreased size) AB + MO1-gas2l3 ZDB-PUB-140819-3; (morphology) AB + MO1-gas2l3 ZDB-PUB-140819-3; (closed) AB + MO1-gas2l3 ZDB-PUB-140819-3
- glc: (decreased size) glc<m309/m309> (AB) ZDB-PUB-970210-14
- gldc: (swollen) WT + MO1-gldc + MO2-gldc ZDB-PUB-221224-9; (increased volume) WT + MO1-gldc + MO2-gldc ZDB-PUB-221224-9
- grhl2b: (morphology) WT + MO2-grhl2b ZDB-PUB-120111-25
- grk4: (swollen) WT + MO3-grk4 ZDB-PUB-230223-65
- guw: (increased size) guw<m585/m585> (AB) ZDB-PUB-970210-18; (increased size) guw<m445/m445> (AB) ZDB-PUB-970210-18
- hhipl1: (hydrocephalic) AB + MO1-hhipl1 ZDB-PUB-140821-3
- hirip3: (decreased size) WT + MO1-hirip3 ZDB-PUB-120510-20
- htt: (decreased size) WT + MO2-htt ZDB-PUB-070629-2; (increased size) AB + MO1-htt ZDB-PUB-090217-4; (decreased size) WT + MO1-htt ZDB-PUB-070629-2
- hub: (increased size) hub<m727/m727> (AB) ZDB-PUB-970210-18
- ift54 (intraflagellar transport 54): (hydrocephalic) traf3ip1<tp49d/tp49d> ZDB-PUB-190108-3; (increased size) traf3ip1<tp49d/tp49d> ZDB-PUB-190108-3
- ift88: (motile cilium decreased amount) ift88<tz288/tz288> ZDB-PUB-190108-3; (cerebrospinal fluid circulation arrested) ift88<tz288/tz288> ZDB-PUB-190108-3; (increased size) ift88<tz288/tz288> ZDB-PUB-190108-3; 1 more
- itgb1b: (increased accumulation cerebral spinal fluid) WT + MO2-itgb1b ZDB-PUB-100929-2; (increased accumulation cerebral spinal fluid) WT + MO3-itgb1b ZDB-PUB-100929-2
- itr: (increased size) itr<m221/m221> (AB) ZDB-PUB-970210-18; (increased size) itr<m680/m680> (AB) ZDB-PUB-970210-18; (increased size) itr<m470/m470> (AB) ZDB-PUB-970210-18
- kcng4b: (hydrocephalic) kcng4b<waw304/waw304> (AB) ZDB-PUB-240317-11
- kcnip1a (potassium voltage-gated channel interacting protein 1a): (hydrocephalic) AB + MO1-kcnip1a ZDB-PUB-140821-3
- kctd13: (decreased size) WT + MO2-kctd13 ZDB-PUB-120510-20
- kep: (increased size) kep<m733/m733> (AB) ZDB-PUB-970210-18
- kif14: (morphology) kif14<sa24165/sa24165> ZDB-PUB-181103-10
- kif6: (dilated) kif6<gw326/gw326> ZDB-PUB-181127-83
- kuk: (decreased size) kuk<m484/m484> (AB) ZDB-PUB-970210-14
- l1camb: (cerebral spinal fluid increased amount) AB + MO4-l1camb ZDB-PUB-190308-14; (cerebral spinal fluid increased amount) AB + MO3-l1camb ZDB-PUB-190308-14
- lect2.1: (hydrocephalic) AB + MO1-lect2.1 ZDB-PUB-140821-3
- lgi1a: (increased size) TU + MO2-lgi1a ZDB-PUB-100910-37
- lmo2: (edematous) lmo2<vu270/vu270> (AB) ZDB-PUB-120724-24
- lnf: (decreased size) lnf<m551/m551> (AB) ZDB-PUB-970210-14; (decreased size) lnf<m528/m528> (AB) ZDB-PUB-970210-14
- lot: (decreased size) lot<m236/m236> (AB) ZDB-PUB-970210-18
- lrrc8aa: (uninflated) AB + MO3-lrrc8aa ZDB-PUB-200118-1
- lrrc8ab: (uninflated) AB + MO1-lrrc8ab ZDB-PUB-200118-1
- magi3b: (hydrocephalic) AB + MO1-magi3b ZDB-PUB-140821-3
- maj: (increased size) maj<m506/m506> (AB) ZDB-PUB-970210-18
- med12: (structure) AB + MO2-med12 ZDB-PUB-110914-17; (collapsed) med12<ta76b/ta76b> ZDB-PUB-970210-17; (morphology) med12<m807/m807> ZDB-PUB-990416-2; 2 more
- med14: (collapsed) med14<m628/m628> (AB) ZDB-PUB-970210-17; (collapsed) med14<m673/m673> (AB) ZDB-PUB-970210-17; (decreased size) med14<m628/m628> (AB) ZDB-PUB-970210-14; 2 more
- mettl3: (decreased size) WT + MO1-mettl3 ZDB-PUB-140317-11
- mid1ip1b: (apical side has fewer parts of type ventricular system microtubule organizing center) WT + MO1-mid1ip1b ZDB-PUB-180904-2; (apical side has fewer parts of type ventricular system microtubule) WT + MO1-mid1ip1b ZDB-PUB-180904-2; (apical side lacks parts or has fewer parts of type ventricular system gamma-tubulin complex) WT + MO1-mid1ip1b ZDB-PUB-180904-2; 2 more
- mkxa (mohawk homeobox a): (malformed) WT + MO1-mkxa + MO4-tp53 ZDB-PUB-091221-25; (malformed) WT + MO2-mkxa ZDB-PUB-091221-25
- mns1: (hydrocephalic) AB + MO2-mns1 ZDB-PUB-140821-3
- mustn1a: (hydrocephalic) AB + MO1-mustn1a ZDB-PUB-140821-3
- mvda: (increased accumulation cerebral spinal fluid) WT + MO1-mvda ZDB-PUB-210601-2
- nde1: (increased size) nde1<zf3784/zf3784> (TU) ZDB-PUB-220305-9
- nel: (increased size) nel<m728/m728> (AB) ZDB-PUB-970210-18
- nherf1a: (hydrocephalic) AB + MO1-nherf1a ZDB-PUB-160408-1; (hydrocephalic) AB + MO2-nherf1a ZDB-PUB-160408-1
- ninl: (dilated) WT + MO1-ninl ZDB-PUB-151021-1
- notch3: (blood mislocalised) notch3<fh332/fh332> ZDB-PUB-140127-7
- ocrl: (distended) AB/TU + MO4-ocrl ZDB-PUB-120503-10; (distended) AB/TU + MO2-ocrl ZDB-PUB-120503-10
- odad4: (dilated) WT + MO1-odad4 ZDB-PUB-150411-2
- ofd1: (dilated) WT + MO1-ofd1 ZDB-PUB-081031-7
- paf: (increased size) paf<m405/m405> (AB) ZDB-PUB-970210-18
- pagr1: (decreased size) WT + MO1-pagr1 ZDB-PUB-120510-20
- pals1a: (decreased size) pals1a<m227/m227> (AB) ZDB-PUB-970210-14; (decreased size) pals1a<m520/m520> (AB) ZDB-PUB-970210-14
- pank2: (hydrocephalic) AB + MO1-pank2 ZDB-PUB-151019-5
- pard6gb: (collapsed) pard6gb<s441/s441> ZDB-PUB-081001-10; (collapsed) WT + MO1-pard6gb ZDB-PUB-081001-10
- pcdh19: (epithelium morphology) WT + MO2-pcdh19 ZDB-PUB-090727-4
- pcm1: (increased size) WT + MO2-pcm1 + MO3-pcm1 ZDB-PUB-201121-3
- pdcd2: (dilated) WT + MO2-pdcd2 ZDB-PUB-120718-38
- pgap3: (dilated) AB + MO1-pgap3 + MO4-tp53 ZDB-PUB-200731-13
- plcxd2: (hydrocephalic) AB + MO1-plcxd2 ZDB-PUB-140821-3
- pomgnt2: (hemorrhagic) WT + MO1-pomgnt2 ZDB-PUB-120927-4
- ppp1r12a: (structure, cavities) ppp1r12a<hi2653Tg/hi2653Tg> ZDB-PUB-040708-1
- prkci: (structure, cavities) prkci<hi3208Tg/hi3208Tg> ZDB-PUB-040708-1; (decreased size) prkci<m781/m781> (AB) ZDB-PUB-970210-14; (decreased size) prkci<m567/m567> (AB) ZDB-PUB-970210-14; 1 more
- ptw: (increased size) ptw<m481/m481> (AB) ZDB-PUB-970210-18
- rnaset2: (increased size) rnaset2<umc4/umc4> ZDB-PUB-110110-15
- rnf170: (morphology) WT + MO4-rnf170 ZDB-PUB-191023-7; (unlumenized) WT + MO4-rnf170 ZDB-PUB-191023-7; (unlumenized) WT + MO3-rnf170 ZDB-PUB-191023-7; 1 more
- rpl36a (ribosomal protein L36A): (increased size) rpl36a<hi10Tg/hi10Tg> ZDB-PUB-991102-1
- sart1: (hemorrhagic) sart1<zf633/zf633>; sj2Tg ZDB-PUB-141127-2; (increased amount) sart1<zf633/zf633>; sj2Tg (TL) ZDB-PUB-201028-1
- sat: (increased size) sat<m465/m465> (AB) ZDB-PUB-970210-18
- sbno1: (distended) WT + MO1-sbno1 ZDB-PUB-111011-8
- sbno2a: (distended) WT + MO1-sbno2a ZDB-PUB-111011-8
- scg5: (hydrocephalic) AB + MO1-scg5 ZDB-PUB-140821-3
- sfpq: (collapsed) sfpq<tr241/tr241> ZDB-PUB-970210-17; (collapsed) sfpq<m427/m427> (AB) ZDB-PUB-970210-17; (decreased size) sfpq<m427/m427> (AB) ZDB-PUB-970210-14
- si:ch211-195b15.7: (hydrocephalic) AB + MO1-si:ch211-195b15.7 ZDB-PUB-140821-3
- si:ch211-212d10.1: (hydrocephalic) AB + MO1-si:ch211-212d10.1 ZDB-PUB-140821-3
- si:ch211-71m22.1: (hydrocephalic) AB + MO1-si:ch211-71m22.1 ZDB-PUB-140821-3
- si:dkey-165a24.9 (si:dkey-165a24.9): (hydrocephalic) AB + MO1-si:dkey-165a24.9 ZDB-PUB-140821-3
- si:dkey-26i13.8: (hydrocephalic) AB + MO1-si:dkey-26i13.8 ZDB-PUB-140821-3
- slc43a3a: (hydrocephalic) AB + MO1-slc43a3a ZDB-PUB-140821-3
- smo (smoothened, frizzled class receptor): (apoptotic) smo<b641/b641>; sqet33e20Et ZDB-PUB-080908-11
- solr: (increased size) solr<m461/m461> (AB) ZDB-PUB-970210-18
- spa17: (hydrocephalic) AB + MO1-spa17 ZDB-PUB-140821-3
- spm: (increased size) spm<m333/m333> (AB) ZDB-PUB-970210-18
- spw: (increased size) spw<m332/m332> (AB) ZDB-PUB-970210-18; (increased size) spw<m541/m541> (AB) ZDB-PUB-970210-18
- spz: (increased size) spz<m250/m250> (AB) ZDB-PUB-970210-18
- srrm4: (increased volume) AB/TL + MO1-srrm4 + MO4-tp53 ZDB-PUB-090914-41
- sspo: (lacks all parts of type Reissner's fiber) sspo<icm15/icm15> ZDB-PUB-180731-1; (lacks all parts of type Reissner's fiber) sspo<icm13/icm13> ZDB-PUB-180731-1
- taok2b: (decreased size) WT + MO1-taok2b ZDB-PUB-120510-20
- tbc1d23 (TBC1 domain family, member 23): (increased size) WT + MO1-tbc1d23 ZDB-PUB-191022-12
- thraa: (edematous) AB + MO4-thraa ZDB-PUB-160124-1; (hydrocephalic) AB + MO4-thraa ZDB-PUB-160124-1
- tmc5: (hydrocephalic) AB + MO1-tmc5 ZDB-PUB-140821-3
- tmem218: (swollen) li1Tg + MO1-tmem218 + MO4-tp53 (AB/TL) ZDB-PUB-220210-4; (cerebrospinal fluid circulation decreased process quality) li1Tg + MO1-tmem218 + MO4-tp53 (AB/TL) ZDB-PUB-220210-4
- tnnt2a: (decreased size) tnnt2a<b109/b109> (AB) ZDB-PUB-970210-14
- tp53bp2b: (hydrocephalic) AB + MO1-tp53bp2b ZDB-PUB-140821-3
- ttc36: (dilated) WT + MO1-ttc36 ZDB-PUB-150411-2
- ttc39c: (dilated) WT + MO1-ttc39c ZDB-PUB-150411-2
- ttc4: (dilated) WT + MO1-ttc4 ZDB-PUB-150411-2
- ttc8: (morphology) TL + MO3-ttc8 ZDB-PUB-100726-9
- ttc9c: (dilated) WT + MO1-ttc9c ZDB-PUB-150411-2
- twn: (decreased size) twn<m359/m359> (AB) ZDB-PUB-970210-14
- txnb: (hydrocephalic) WT + MO1-txnb + MO5-tp53 ZDB-PUB-190717-5
- uba2: (swollen) uba2<nni101/nni101> (AB/TL) ZDB-PUB-210528-4
- uhi: (increased size) uhi<m476/m476> (AB) ZDB-PUB-970210-18; (increased size) uhi<m172/m172> (AB) ZDB-PUB-970210-18
- unm_m383: (increased size) unm_m383<m383/m383> (AB) ZDB-PUB-970210-18
- unm_m488: (increased size) unm_m488<m488/m488> (AB) ZDB-PUB-970210-18
- unm_m513: (increased size) unm_m513<m513/m513> (AB) ZDB-PUB-970210-18
- unm_m514: (increased size) unm_m514<m514/m514> (AB) ZDB-PUB-970210-18
- unm_m569: (increased size) unm_m569<m569/m569> (AB) ZDB-PUB-970210-18
- unm_m590: (increased size) unm_m590<m590/m590> (AB) ZDB-PUB-970210-18
- unm_m613: (increased size) unm_m613<m613/m613> (AB) ZDB-PUB-970210-18
- unm_m685: (increased size) unm_m685<m685/m685> (AB) ZDB-PUB-970210-18
- unm_zf627: (hemorrhagic) unm_zf627<zf627/zf627>; sj2Tg ZDB-PUB-141127-2
- vik: (increased size) vik<m331/m331> (AB) ZDB-PUB-970210-18
- viper: (collapsed) viper<ta52e/ta52e> ZDB-PUB-970210-17
- voy: (increased size) voy<m766/m766> (AB) ZDB-PUB-970210-18
- vsx1: (morphology) WT + MO2-vsx1 ZDB-PUB-140826-7
- wdr73: (dilated) WIK + MO1-wdr73 ZDB-PUB-150416-6
- wtap: (decreased size) WT + MO1-wtap ZDB-PUB-140317-11
- yur: (increased size) yur<m479/m479> (AB) ZDB-PUB-970210-18; (increased size) yur<m627/m627> (AB) ZDB-PUB-970210-18
- zbbx: (hydrocephalic) AB + MO1-zbbx ZDB-PUB-140821-3
- zez: (increased size) zez<m111/m111> (AB) ZDB-PUB-970210-18; (increased size) zez<m512/m512> (AB) ZDB-PUB-970210-18; (increased size) zez<m307/m307> (AB) ZDB-PUB-970210-18; 1 more
- zon: (decreased size) zon<m670/m670> (AB) ZDB-PUB-970210-14; (decreased size) zon<m163/m163> (AB) ZDB-PUB-970210-14

Further genes annotated to more specific terms (223):
adamts18, adamts9, adarb1a, ambra1a, ambra1b, ap1g1, ap1g2, ap1m3, apc, armc9, atoh7, atp5po, atp7a, awa, balh, blo, brd2a, bsx, bysl, ca8, ccdc28b, ccsapb, cdh4, cep131, cep290,
cep70, cert1a, cfap298, cln3, csf1ra, daw1, ddx18, ddx27, ddx56, dkc1, dnaaf1, dnah10, dre-mir-107, dre-mir-132-1, dre-mir-30b, dstyk, dyrk1aa, dzip1, ebna1bp2, ecrg4a, elf3, epb41l5, esf1, etfa, f3b,
fal, fbl, fezf2, flw, foxh1, foxl2a, foxl2b, fut8a, gaa, gabarapa, gabra2a, gak, gba1, gja1b, gli1, gli2a, gli2b, gmnc, gnl2, gnl3, gnl3l, gria2a, gtpbp4, hdac1, her2,
hmgb1a, hoxb1b, hspa8, id3, ift172, ippk, itgav, katnb1, kcnb1, kif11, kif3a, kif3b, kif7, klf4, klf5a, lama1, lamb1a, lamc1, lgi1b, lmx1ba, lnc.tie1, lrp5, marcksl1b, mbnl2, mcm5,
mib1, mif, mir145, mixl1, msi2b, mybbp1a, myh10, ndr1, ndufb7, nes, nifk, nkx2.2a, nme5, nop56, nop58, notch1a, notch1b, nphp3, nsd2, odad3, ogg1, olfm2a, opa1, oprm1, pabpc1a,
pald1a, pard3ab, pkd2l1, plxna1a, pnpo, pola1, pole2, polr1a, pomt2, psen1, psen2, ptk7a, ptpn21, rack1, rax, rel, rfng, rpl11, rpl12, rpl13, rpl14, rpl19, rpl24, rpl28, rpl35,
rpl35a, rpl38, rpl5a, rpl6, rpl7, rplp0, rplp2b, rps11, rps12, rps15, rps15a, rps18, rps19, rps29, rps3, rps3a, rps5, rps7, rps8a, rrm2, rrp1, rtn4b, samhd1a, scrib, sec61a1a,
sema4d, septin15, sf3b5, slc16a2, slc2a1a, slc2a2, slc41a1, snord118a, snord78, snrpd1, sox19b, sox3, sox32, sps, surf6, tcf4, tfap2e, tfpi2, tmem67, togaram1, ttll3, tun, u2af1, unm_tg310a, unm_tm126,
unm_tw212e, unm_tz227c, unm_zf628, unm_zf629, unm_zf632, unm_zf634, unm_zf636, utp11, vangl2, vars1, vwc2, vwc2l, wdr43, wdr46, wnt1, wnt5b, xpo1a, yug, zbtb11, zic2a, zic5, zic6, zmynd10
